Organism: Caenorhabditis elegans
Source: Alliance of Genome Resources curated wild-type expression

Genes expressed here (32):
- hmp-1 (Alpha-catenin-like protein hmp-1;Vinculin): (enclosing embryo Ce, in situ reporter) PMID:26923492
- egl-20 (Protein Wnt): (Nematoda Life Stage, expression assay) PMID:30106379
- ref-2 (Zinc finger transcription factor ref-2): (Nematoda Life Stage, in situ reporter) PMID:19386265
- ani-1 (Anillin-like protein 1): (Nematoda Life Stage, immunohistochemistry) PMID:24016757
- ect-2 (Protein ECT2): (enclosing embryo Ce, in situ reporter) PMID:26923492
- dgn-1 (Dystroglycan 1): (Nematoda Life Stage, in situ reporter) PMID:16611689
- egl-5 (Homeobox protein egl-5): (Nematoda Life Stage, in situ reporter) PMID:18505863
- mnp-1 (Matrix non-peptidase homolog 1): (fully-elongated embryo Ce, in situ reporter) PMID:18452914; (2-fold embryo Ce, in situ reporter) PMID:18452914; 3 more
- hmr-1 (Cadherin-related hmr-1): (enclosing embryo Ce, in situ reporter) PMID:26923492
- unc-33 (Amidohydrolase-related domain-containing protein;Protein unc-33): (Nematoda Life Stage, in situ reporter) PMID:11493519
- sem-2 (Transcription factor sem-2): (Nematoda Life Stage, RNA in situ) PMID:26153233
- vab-1 (Ephrin receptor 1): (Nematoda Life Stage, in situ reporter) PMID:9506518
- nck-1 (NCK (Non-Catalytic region of tyrosine Kinase) adaptor protein family): (Nematoda Life Stage, in situ reporter) PMID:21443870
- ham-1 (Stork-head box protein ham-1): (Nematoda Life Stage, immunohistochemistry) PMID:8951066
- unc-39 (Homeobox protein unc-39): (Nematoda Life Stage, in situ reporter) PMID:15282156
- sax-3 (Protein sax-3): (Nematoda Life Stage, in situ reporter) PMID:16033794; (embryo Ce, in situ reporter) PMID:29463707
- plx-2 (Plexin-2): (Nematoda Life Stage, in situ reporter) PMID:17507686
- gpn-1 (GlyPicaN): (Nematoda Life Stage, in situ reporter) PMID:16677626
- nmy-2 (Myosin-11): (Nematoda Life Stage, expression assay) PMID:26923492
- swan-1 (WD_REPEATS_REGION domain-containing protein): (Nematoda Life Stage, in situ reporter) PMID:16980389
- kal-1 (WAP-type 'four-disulfide core): (Nematoda Life Stage, in situ reporter) PMID:11874923; (Nematoda Life Stage, in situ reporter) PMID:11983919
- nhr-25 (Nuclear hormone receptor family member nhr-25): (Nematoda Life Stage, in situ reporter) PMID:24097988
- cnd-1 (Neurogenic differentiation factor 1): (Nematoda Life Stage, in situ reporter) PMID:10976055
- sox-2 (HMG box domain-containing protein;Transcription factor sox-2): (Nematoda Life Stage, RNA in situ) PMID:26153233
- vab-2 (Ephrin RBD domain-containing protein): (Nematoda Life Stage, immunohistochemistry) PMID:10619431
- efn-2 (Ephrin RBD domain-containing protein): (Nematoda Life Stage, in situ reporter) PMID:10635316
- ceh-57 (Homeobox domain-containing protein): (Nematoda Life Stage, in situ reporter) PMID:26024448
- unc-40 (Netrin receptor unc-40): (Nematoda Life Stage, in situ reporter) PMID:8861903
- sdn-1 (Syndecan;putative syndecan): (Nematoda Life Stage, in situ reporter) PMID:16677626
- ulp-2 (Ubiquitin-like protease 2;Ubiquitin-like protease family profile domain-containing protein): (enclosing embryo Ce, in situ reporter) PMID:26412237; (gastrulating embryo Ce, in situ reporter) PMID:26412237; 3 more
- nhr-67 (Nuclear hormone receptor family member nhr-67): (Nematoda Life Stage, in situ reporter) PMID:19641012
- vab-15 (Homeobox protein vab-15): (Nematoda Life Stage, expression assay) PMID:28716930

Structure: neuroblast
A blast cell from which a neuron develops.
Identifier: WBbt:0008594
Parent terms: is a blast cell
